Gene list: extrapulmonary tuberculosis
Species: Homo sapiens
Database: Harmonizome dataset DISEASES Text-mining Gene-Disease Association Evidence Scores
Description: A tuberculosis that occurs at body sites other than the lung. (Human Disease Ontology, DOID_0050598)
Set type: disease
Association: gene-disease associations from automated text-mining of biomedical literature
Measurement: association by text-mining

Genes (220):
ADA, TBP, CD4, TADA1, PTBP2, ALB, FAM135B, CRP, SMUG1, P2RX7, PTBP1, CCR7, CXCL10, ALPG, ALPP, ALPL, CD79A, HSF2, SLC35A2, LYZ, ECI2, CTSW, AQP10, ABCB8, IL2RA,
OR2H2, L3MBTL1, JTB, POMC, GATM, CXCR3, IL2, IFNG, TNF, LEMD1, KCND2, SLCO6A1, PPID, ZNF436, PRAMEF6, TMSB10, ZNF197, TRAP1, FYB1, CXCL9, CCL1, B2M, DERA, PSMB9, ACTG2,
CXCL8, EPC2, OR5K1, ABCF2, ESX1, HAUS3, FEZF1, TLR2, SLC30A2, FEZF2, XCL1, HGS, GOT1, CD27, NELFCD, CCL3, GOT2, AVP, CCL5, CD53, FAM131C, KRT75, ZBTB17, CST6, ICAM1,
CD69, PDE11A, IL1B, MMP23B, TRAC, ALYREF, CCR5, ANGPTL7, GPR148, TNFRSF1B, CXCL11, TRIM25, LARS1, FLNA, ACE, LSP1, HP, RERE, HPR, IL10RA, TGFB1, CLCN6, KRT19, NCAM1, HSPD1,
CGB7, CGB5, FTL, FTH1, NOD2, IRF2, ENO2, FOXP3, CGB3, CGB8, CD1D, PCDH15, LAMP1, CCR1, IL18BP, FBLN5, PPP1R14A, CD19, B3GAT1, CCL2, CCL4, YME1L1, ZNF77, ABCA3, MCRIP2,
ALAS1, IL23A, PLA2G4A, ABCC4, ABCC6, SDC1, REN, HPSE, GGT1, CP, MRAP, WAPL, AMELY, THRA, AMELX, FASLG, GRP, THY1, BRCA2, CFD, NLRP3, CD52, STAT1, BRCA1, RER1,
IL10, IL12RB1, CTSS, NPTX2, PTGER4, F9, CAMP, PER2, NCR3, S100A9, ACTB, SAA2, OR10K2, CD22, ACTG1, CABIN1, AFP, NAAA, ITGB3, CCL17, PER1, ERBB2, IL16, ANXA5, MMP9,
CST4, ABCA1, TBX21, CXCR2, WDFY2, LARGE1, CD7, IL15, CXCL12, STAT3, TREM1, KLK3, IL33, A2M, COL18A1, ARL6IP5, GAPDH, PTGDR2, PPT1, CD33, WEE1, TIA1, F2, ERAS, CCL22,
CCL8, PEPD, MBNL1, LDHC, CANX, EDN1, CST7, FLT1, FBXL20, MRC1, CCR2, BSG, CD34, CYP2B6, PIDD1, PRTN3, CEACAM6, DPT, BCHE, TP53
